Organism: Homo sapiens
Source: CellMarker 2.0
Tissue: Skin
Condition: normal

Marker genes (15):
- TNF (tumor necrosis factor): experiment (PMID 33963011)
- IL2 (interleukin 2): experiment (PMID 33963011)
- IFNG (interferon gamma): experiment (PMID 33963011)
- CD8A (CD8 subunit alpha): experiment (PMID 33963011)
- CD4 (CD4 molecule): experiment (PMID 33963011)
- CD2 (CD2 molecule): experiment (PMID 33963011)
- ICOS (inducible T cell costimulator): experiment (PMID 33963011)
- CD28 (CD28 molecule): experiment (PMID 33963011)
- TNFRSF9 (TNF receptor superfamily member 9): experiment (PMID 33963011)
- CD8B (CD8 subunit beta): experiment (PMID 33963011)
- TNFRSF4 (TNF receptor superfamily member 4): experiment (PMID 33963011)
- CD27 (CD27 molecule): experiment (PMID 33963011)
- CD69 (CD69 molecule): experiment (PMID 33963011)
- CD3E (CD3 epsilon subunit of T-cell receptor complex): experiment (PMID 33963011)
- IL2RA (interleukin 2 receptor subunit alpha): experiment (PMID 33963011)

Cell type: Activated T cell, Skin
Cell Ontology: CL:0000084
Papers: Predicting anti-PD-1 responders in malignant melanoma from the frequency of S100A9+ monocytes in the blood. Journal for immunotherapy of cancer 2021 (PMID 33963011)
